Set: PMC5884424-NIHMS74384-supplement-Supplementary Table 8.Xlsx-Deg MLP Vs MEP up-Unnamed 0
Species: Homo sapiens
Database: Enrichr library Rummagene signatures
Study: PMC5884424
Set type: gene sets mined from supplementary tables of open-access papers
Resource: https://rummagene.com/

Labelled up (774):
USP36, INPP4A, PRKD2, PHF12, AMY2B, DGKD, PRSS2, TRIR, PRAM1, PHYKPL, MAML2, TCF7, SLCO5A1, FBLN5, AP4B1, TAB2, AMY1A, CCDC57, NHSL2, MORC4, SLC4A8, MREG, CREBRF, CMYA5, CACNA1C,
HLA-DRB1, TNC, TCF7L2, JAML, RXFP1, TTN, S100Z, CD22, HIVEP1, BAALC, ACSF2, TNRC6B, DHX30, BCR, SPNS3, UTRN, TNNI2, TMEM38A, CCNI, DVL1, SLITRK5, MLXIP, ABCA6, BTG2, FEM1A,
PDE1A, SPATA13, ARRB2, GNA15, GAS7, RHPN1, LGSN, PI4KA, ADGRG1, STARD9, PACS1, ADGRG6, KMT2C, HNRNPUL1, MAP3K8, WASF2, POMT1, PLEC, CYSLTR1, LRRFIP1, FBRSL1, PIM3, RBM17, PIK3R1, CHD6,
FOSL2, CD53, DUSP1, SETD1B, YPEL3, USF2, MAGEE1, MYH9, HLA-DQB2, HLA-DRB5, CASZ1, ARPC5L, IL10RA, WAS, NEIL1, TRIO, EBF1, ARID5B, AMY1C, FAM222B, ALKBH6, SPINK2, PCMTD1, MMP2, SYK,
DOCK2, GBP1, MAN1A2, DVL1P1, PRSS3, AFF3, CAV1, TTC7A, JUND, CELF1, CHRM3, MACF1, CAMK2G, IL24, MCL1, FAM133B, LILRA1, MYH7B, RBBP6, MPHOSPH8, PDE7A, PIM2, HECW2, ZNF827, TTC9,
CLIP1, GALNT2, CDKN2D, SPECC1, ITPRIPL2, ADAM19, C5AR1, ARHGAP9, SLFN5, PLEKHO1, SLC35E1, LILRB1, TRAF4, TBXA2R, LRG1, ITM2B, TPT1, ARL4C, GNAI2, CD44, SPTBN1, LAPTM5, ZNFX1, EVL, SLC15A4,
MMRN1, ATAD3B, IER2, PLLP, PIK3C2B, LTB, AMY1B, EIF4A1, GFOD1, AKAP17A, ULK1, TNFRSF1B, DDX17, TRPS1, CDKN1A, C2CD2L, JCHAIN, AMY2A, RHBDF2, ATAD3A, CREG2, RASSF5, REL, LGMN, PADI4,
LRRK1, ADA, FBRS, MIDN, TACC2, ADGRE2, ZNF608, STK10, SEPTIN6, TMEM200A, FUT1, HOXA3, ATP13A2, ADCY4, CRIM1, FCMR, KCNQ1, ALDH2, HHLA1, PEX26, MMP9, IFI44L, SECISBP2, HOXA5, ARHGEF1,
PDE9A, PCSK5, PNISR, NOP53, KLF10, CYFIP2, NATD1, VPREB1, CTTNBP2NL, GARRE1, SPACA6, SLC7A6, LSAMP, REN, RPS6KA2, CSF2RA, SEC14L4, ABCA13, ARAP2, IGF1, ITGA5, LRWD1, PCF11, TYROBP, RNF125,
CLIP4, RFC1, CD34, SACK1G, GAREM1, CREBBP, TRIM56, SON, CAMK4, IRF8, MAP1A, CCR9, MPO, SORBS3, SBF2, U2AF1L4, CASP1, LUC7L3, RNF213, SETBP1, GIMAP1, LST1, IL10, ADD1, TMEM106A,
MEF2D, ODF2L, ANKS3, SPP1, SYN3, MMP25, OCIAD2, PLA2G15, PBXIP1, CD74, TMEM63A, MPRIP, PPARA, DUSP22, OSTN, SATB1, DNM2, TRIM13, COMMD6, HCST, PREX1, CSRNP1, TOX2, TACC1, NKIRAS1,
IDS, MZB1, NEGR1, TMEM273, CRTC2, TECPR1, MED13L, RNF220, CXCR4, PPP1R16B, PTK2B, UPF2, PIK3R5, MSI2, RAB4B, LAT2, CYLD, GABRB3, TMEM127, RETREG1, ADGRG5, SSH2, TENM1, ARNT2, FMNL1,
MBD6, SEPTIN9, FOXN3, HES1, BAHCC1, CBX7, ADD3, ZBTB4, FNBP1, GNAS, KLF7, ARHGEF7, RAB11FIP4, FAM133A, ELF2, GBP2, ISCU, CXXC5, CEP135, TRAPPC2, MN1, IL23A, CABP4, SCAMP5, IL7R,
DNTT, GNPTAB, GBP3, FAU, PROM1, RASSF4, CCDC88B, XIRP2, SIPA1, PCDH9, MYO15B, CNTNAP1, NPAS3, DENND11, KAT6A, PPP1R18, TARBP1, SDK2, LRCH1, TNNI3K, TNFAIP2, HLA-DQB1, CD3E, STX3, INO80,
SLC2A14, TRIOBP, MILR1, IL13RA1, RAPGEF1, MTURN, HLA-DMA, SLC13A4, PTPRE, BHLHE40, TMSB4X, PIP5KL1, IL17RA, DUSP5, SASH3, BMF, ADGRE5, AKAP9, ITGAL, DPYSL3, ITPKB, RWDD2A, ACAP1, CD47, PHKA2,
SLC60A1, LMBR1L, PER1, MAB21L3, ZBTB18, POU2F2, DENND6B, KLF6, GNA12, PRSS1, CHD3, HFE, KLF2, ANKRD44, NPTX2, TFE3, NKD1, GSTP1, ARHGEF2, ZNF12, LILRA4, HVCN1, TNS3, TUBA4A, CD48,
PALLD, NIN, TMC8, HIVEP3, SLC38A1, BCL6, IFITM1, LILRA2, LDLRAD4, TBC1D8B, ZMIZ1, CIRBP, SYTL1, FPGT-TNNI3K, SCN3A, LILRB2, ZC3H18, ZFP36L2, SP110, MDGA2, ATP2B1, ANKRD11, STYK1, KMT2B, LAIR1,
IQGAP2, MSL1, SETD7, CYTH4, CSNK1E, ATP10D, MGRN1, ELK3, CCDC157, AKAP13, ICAM1, ARHGAP25, DGKA, ZNF683, ICOSLG, PGGHG, MAPKAPK2, IFITM3, APPL2, IL3RA, ATAD3C, IRF1, AMZ1, PLCB1, KIAA0930,
SGPL1, RAB31, ZFP36, CCR7, IFNGR2, TNFSF8, TMPRSS11A, PLA2G6, MAST4, AMPD2, RC3H2, HLA-DMB, SDE2, UBE2H, SAMD3, ZNF423, INPP4B, METRNL, MRPL55, HLA-DRB4, LSP1, AFF1, SPOCK2, ARHGAP24, KCNMB1,
EMP1, AKNA, ABHD17B, FLT3, KLF13, SNX9, CUBN, HSD17B1, PPM1B, CTC1, EZH1, VSIR, RNF114, ZFHX3, C2CD2, DICER1, ADTRP, SNRNP70, CNTNAP2, EVI2A, TCF4, RCSD1, PANX2, NR3C1, CFAP97D1,
PAK1, CBX4, LILRB5, RBM38, CDKL5, ASXL1, TTC21A, CBL, CMC2, CYTH1, PFKFB2, PAWR, LILRA3, TCF23, SF1, TPT1P8, FBXO38, TP53INP1, PEAK1, DUSP6, CLNK, CLEC7A, JUNB, HLA-DRA, NECTIN2,
FAT3, ZBTB46, CSGALNACT1, SH2D3C, TBC1D17, SLC17A5, HLA-DRB3, ABCA9, HBEGF, ZBTB8B, ARHGAP27, JAM2, PRR5L, RELB, ITSN2, CD99, NOTCH1, TLCD5, LCK, PTGS2, RUNX2, NCOA7, MEF2C, NUAK2, IFNG,
KCNAB2, HHEX, MAP3K15, ZNF703, HIC1, IL1R1, PTGER4, LPAR6, FOSB, CIRSR, GLIPR1, VAMP2, ATP8B4, BCL2A1, SCAPER, MEX3C, MAP3K3, NAGK, STAT6, ADAM28, DUSP2, RGS1, GPR65, CTSD, CD52,
APOA1, B2M, TSC22D1, RFLNB, AKAP17BP, AUTS2, PDLIM2, UBALD2, INSYN2A, ZNF444, DCAF8, ATF7IP2, LPIN1, AMPH, ANKRD13D, BASP1, YPEL5, MB, CXCL16, MOB3A, PAFAH2, SLC8A1, HOPX, PRSS3P2, NIBAN3,
TNFAIP3, PDE4B, LTB4R, RNASET2, JARID2, STRBP, DHX37, ATG16L2, ZYX, JDP2, MYO9B, NRIP1, RASSF2, NCALD, BCL11A, GIT2, PATJ, OFD1, CACNB4, IGF2BP2, LY96, ADAM8, S100A9, GTF2IRD2B, ITGB2,
HLF, MVD, MKNK2, FFAR2, CDKN1B, ZBED5, TRPM6, PHC3, CRELD2, MICAL1, RUNX3, FCHSD2, COBLL1, AIF1, TSEN34, IKZF1, NPDC1, MYO1B, BAZ2A, BIN1, STK4, GNA13, IGF1R, DUSP4, DTX3,
ATN1, ITM2C, BTG1, DOCK8, INPP5D, LY86, EFCAB12, DOCK10, ZDHHC7, PROB1, ERGIC1, GNG11, DDAH2, PRKCB, JUP, NLRP1, SLC35E3, CD6, MARF1, ISG20, LILRA6, ARHGAP45, DNM1, TPTEP2-CSNK1E, NOTCH3,
ZNF532, AGO3, ARHGEF40, GFI1, TXNIP, JMJD1C, SYT4, NUMA1, SSBP3, SLC43A2, MME, ACY3, CARD19, RBPMS, PLEKHA2, PFDN5, RBM26, ZNF281, SLC30A4, NINJ1, SLC2A5, BCL3, PIK3CG, COL24A1, FOS,
STX16, HLX, ADGRL1, FLNB, ANKRD9, GGA1, BRF1, RYBP, RERE, TSC22D3, PRRT3, USP7, CYTIP, GSN, CFLAR, KMT2E, SMIM3, CNST, IL6R, TTBK2, RELL1, KMT2A, SERPINF1, TRIM38, ZFAND2A,
PLEKHA1, CROCC, CD300A, MSR1, OSBPL3, CRYBG1, PLXND1, MLLT6, SH3TC1, ZBTB8A, MYADM, IRF2BPL, EPPK1, TOB1, PIGG, LAIR2, TNFSF11, PACSIN1, CCDC9B, ELK4, CD37, GATA3, ID2, ST3GAL1, UBE2Z,
CHRDL1, TTC3, RPS27, MPZL2, MAFB, TRAT1, CC2D1B, ARHGAP4, SNRK, CDH9, ZNF467, KDM2A, GTF2IRD2, WDR20, NKG7, MNT, MEGF6, LDB2, INAFM2, NFKBIA, SLC2A3, ADAP1, CSN1S1, MAP3K11
